Set: TG(18:1(11Z)/22:5(7Z,10Z,13Z,16Z,19Z)/18:3(9Z,12Z,15Z))
Species: Homo sapiens
Database: Harmonizome dataset HMDB Metabolites of Enzymes
Link: http://www.hmdb.ca/metabolites/HMDB49653
Set type: metabolite
Association: protein-metabolite associations by manual literature curation
Measurement: association by literature curation

Genes (34):
- APOA1 (apolipoprotein A1)
- APOA4 (apolipoprotein A4)
- APOA5 (apolipoprotein A5)
- APOB (apolipoprotein B)
- APOC3 (apolipoprotein C3)
- APOE (apolipoprotein E)
- CD36 (CD36 molecule (CD36 blood group))
- CEL (carboxyl ester lipase)
- CES1 (carboxylesterase 1)
- CETP (cholesteryl ester transfer protein)
- CPT1A (carnitine palmitoyltransferase 1A)
- CPT1B (carnitine palmitoyltransferase 1B)
- CPT2 (carnitine palmitoyltransferase 2)
- DGAT1 (diacylglycerol O-acyltransferase 1)
- DGAT2 (diacylglycerol O-acyltransferase 2)
- LIPA (lipase A, lysosomal acid type)
- LIPC (lipase C, hepatic type)
- LIPE (lipase E, hormone sensitive type)
- LIPF (lipase F, gastric type)
- LIPG (lipase G, endothelial type)
- LPL (lipoprotein lipase)
- MGLL (monoglyceride lipase)
- MOGAT1 (monoacylglycerol O-acyltransferase 1)
- MOGAT2 (monoacylglycerol O-acyltransferase 2)
- MOGAT3 (monoacylglycerol O-acyltransferase 3)
- MTTP (microsomal triglyceride transfer protein)
- P4HB (prolyl 4-hydroxylase subunit beta)
- PLB1 (phospholipase B1)
- PNLIP (pancreatic lipase)
- PNLIPRP1 (pancreatic lipase related protein 1)
- PNLIPRP2 (pancreatic lipase related protein 2 (gene/pseudogene))
- PNPLA3 (patatin like domain 3, 1-acylglycerol-3-phosphate O-acyltransferase)
- PNPLA4 (patatin like domain 4, phospholipase and triacylglycerol lipase)
- SLC27A1 (solute carrier family 27 member 1)
